# MAPK1

Organism: Homo sapiens
Source: miEAA, NPInter mature

microRNAs (121):
- hsa-miR-101-3p
- hsa-miR-105-3p
- hsa-miR-106a-3p
- hsa-miR-106b-3p
- hsa-miR-1183
- hsa-miR-1224-3p
- hsa-miR-1229-3p
- hsa-miR-124-3p
- hsa-miR-1250-5p
- hsa-miR-1258
- hsa-miR-1269a
- hsa-miR-129-2-3p
- hsa-miR-1290
- hsa-miR-130a-3p
- hsa-miR-130b-3p
- hsa-miR-132-3p
- hsa-miR-1321
- hsa-miR-140-3p
- hsa-miR-141-3p
- hsa-miR-143-3p
- hsa-miR-144-3p
- hsa-miR-15b-5p
- hsa-miR-17-3p
- hsa-miR-181a-3p
- hsa-miR-181b-5p
- hsa-miR-181c-3p
- hsa-miR-181d-5p
- hsa-miR-183-3p
- hsa-miR-185-3p
- hsa-miR-186-3p
- hsa-miR-187-3p
- hsa-miR-1909-3p
- hsa-miR-194-5p
- hsa-miR-196a-3p
- hsa-miR-196b-3p
- hsa-miR-197-3p
- hsa-miR-19a-3p
- hsa-miR-19b-1-5p
- hsa-miR-200a-3p
- hsa-miR-20a-3p
- hsa-miR-20b-3p
- hsa-miR-210-3p
- hsa-miR-212-3p
- hsa-miR-212-5p
- hsa-miR-217-5p
- hsa-miR-223-3p
- hsa-miR-23b-3p
- hsa-miR-301a-3p
- hsa-miR-301b-3p
- hsa-miR-302b-3p
- hsa-miR-302c-3p
- hsa-miR-302d-3p
- hsa-miR-3127-5p
- hsa-miR-3138
- hsa-miR-3143
- hsa-miR-3146
- hsa-miR-3188
- hsa-miR-320a-3p
- hsa-miR-320b
- hsa-miR-320c
- hsa-miR-320d
- hsa-miR-326
- hsa-miR-329-3p
- hsa-miR-330-3p
- hsa-miR-335-3p
- hsa-miR-338-3p
- hsa-miR-342-3p
- hsa-miR-34b-3p
- hsa-miR-361-3p
- hsa-miR-362-3p
- hsa-miR-3666
- hsa-miR-370-3p
- hsa-miR-374b-3p
- hsa-miR-378a-3p
- hsa-miR-378c
- hsa-miR-382-5p
- hsa-miR-410-3p
- hsa-miR-422a
- hsa-miR-4257
- hsa-miR-4262
- hsa-miR-4263
- hsa-miR-4271
- hsa-miR-4295
- hsa-miR-4429
- hsa-miR-449b-3p
- hsa-miR-449c-3p
- hsa-miR-452-3p
- hsa-miR-454-3p
- hsa-miR-4676-3p
- hsa-miR-4770
- hsa-miR-488-3p
- hsa-miR-493-3p
- hsa-miR-518c-3p
- hsa-miR-519d-3p
- hsa-miR-520d-3p
- hsa-miR-520f-3p
- hsa-miR-524-3p
- hsa-miR-526b-3p
- hsa-miR-541-3p
- hsa-miR-543
- hsa-miR-548d-3p
- hsa-miR-548l
- hsa-miR-548n
- hsa-miR-586
- hsa-miR-589-3p
- hsa-miR-593-3p
- hsa-miR-6088
- hsa-miR-622
- hsa-miR-627-5p
- hsa-miR-628-3p
- hsa-miR-668-3p
- hsa-miR-6807-3p
- hsa-miR-6835-3p
- hsa-miR-711
- hsa-miR-764
- hsa-miR-766-3p
- hsa-miR-769-3p
- hsa-miR-892c-3p
- hsa-miR-93-3p
- hsa-miR-936
- hsa-miR-944
